Relations of Homo sapiens MRPS18B in MSigDB transcription factor motif sets, through Pathway Commons

MRPS18B has its expression controlled by ATF2; ATF4; ATF6; CEBPD; E4F1; FOXA2; FOXC1; FOXO4; FOXQ1; GABPA; GABPB2; GATA4; HAND1; HOXA9; IRF7; LEF1; MAZ; MEF2A; MEIS1; NR1H4; NR3C1; NRF1; PAX3; PAX4; PBX1.
MRPS18B has its expression controlled by PCBP1; PDX1; PITX2; POU1F1; POU3F1; RXRA; SMAD1; SPI1; SPZ1; SREBF1; STAT5A; TEF; XBP1; ZIC1; ZNF384.